Organism: Nakaseomyces glabratus CBS 138
Source: Gene Ontology annotations
Aspect: cellular component
Evidence codes: IEA electronic annotation

Genes annotated directly: located in, IEA (13):
CAGL0C00473g, CAGL0G06666g, CAGL0I02222g, CAGL0J04444g, CAGL0J07216g, CAGL0J08030g, CAGL0L07348g, CAGL0L11198g, CAGL0M00874g, CAGL0M11220g, RFA1, TBF1, YKU70

GO term: chromosome, telomeric repeat region
A complex of DNA and protein that seals the end of a chromosome. The telomeric repeat DNA consists of simple tandemly repeated sequences specific for each species. Typically one strand is G-rich and the other C-rich. The G-rich strand forms a 3'-terminal overhang, the length of which varies with species. The single strand overhang is bound by a variety of proteins, including telomere capping proteins that bind to the single-stranded DNA and seal the telomeric loop.
Identifier: GO:0140445
Parent terms: is a chromosome, telomeric region
